SUPT6H (SPT6 homolog, histone chaperone and transcription elongation factor)
Homo sapiens, TransmiR v3, ChIP-seq

Level 1: binding at a predicted promoter (147):
hsa-let-7a-1, hsa-let-7a-2, hsa-let-7a-3, hsa-let-7b, hsa-let-7d, hsa-let-7f-1, hsa-mir-100, hsa-mir-10393, hsa-mir-10394, hsa-mir-10396a, hsa-mir-10397, hsa-mir-10400, hsa-mir-10526, hsa-mir-107, hsa-mir-10a, hsa-mir-1183, hsa-mir-12121, hsa-mir-12130, hsa-mir-12133, hsa-mir-12136, hsa-mir-1234, hsa-mir-1255b-2, hsa-mir-1256, hsa-mir-125b-1, hsa-mir-1282,
hsa-mir-1303, hsa-mir-146b, hsa-mir-151a, hsa-mir-191, hsa-mir-1915, hsa-mir-197, hsa-mir-200a, hsa-mir-200b, hsa-mir-219a-1, hsa-mir-22, hsa-mir-2467, hsa-mir-26a-1, hsa-mir-2861, hsa-mir-301a, hsa-mir-30b, hsa-mir-30d, hsa-mir-3128, hsa-mir-3133, hsa-mir-3138, hsa-mir-3143, hsa-mir-3153, hsa-mir-3176, hsa-mir-3187, hsa-mir-3190, hsa-mir-3193,
hsa-mir-3202-1, hsa-mir-335, hsa-mir-33a, hsa-mir-33b, hsa-mir-3619, hsa-mir-3648-2, hsa-mir-3649, hsa-mir-3912, hsa-mir-3913-1, hsa-mir-3913-2, hsa-mir-3917, hsa-mir-3918, hsa-mir-3919, hsa-mir-3960, hsa-mir-425, hsa-mir-429, hsa-mir-4292, hsa-mir-4308, hsa-mir-4310, hsa-mir-4440, hsa-mir-4441, hsa-mir-4449, hsa-mir-4473, hsa-mir-4474, hsa-mir-4492,
hsa-mir-4508, hsa-mir-4514, hsa-mir-4530, hsa-mir-454, hsa-mir-4638, hsa-mir-4639, hsa-mir-4657, hsa-mir-4665, hsa-mir-4666a, hsa-mir-4673, hsa-mir-4674, hsa-mir-4712, hsa-mir-4738, hsa-mir-4742, hsa-mir-4754, hsa-mir-4757, hsa-mir-4763, hsa-mir-4793, hsa-mir-4796, hsa-mir-4797, hsa-mir-484, hsa-mir-491, hsa-mir-5087, hsa-mir-5188, hsa-mir-5194,
hsa-mir-548e, hsa-mir-558, hsa-mir-5580, hsa-mir-5584, hsa-mir-5587, hsa-mir-559, hsa-mir-568, hsa-mir-5693, hsa-mir-5787, hsa-mir-579, hsa-mir-596, hsa-mir-6080, hsa-mir-612, hsa-mir-6129, hsa-mir-613, hsa-mir-619, hsa-mir-624, hsa-mir-629, hsa-mir-639, hsa-mir-642b, hsa-mir-643, hsa-mir-6506, hsa-mir-6516, hsa-mir-6529, hsa-mir-664b,
hsa-mir-6726, hsa-mir-6736, hsa-mir-6740, hsa-mir-6762, hsa-mir-6773, hsa-mir-6775, hsa-mir-6777, hsa-mir-6797, hsa-mir-6808, hsa-mir-6832, hsa-mir-6859-2, hsa-mir-6860, hsa-mir-6880, hsa-mir-6883, hsa-mir-6892, hsa-mir-760, hsa-mir-7845, hsa-mir-8057, hsa-mir-8063, hsa-mir-8089, hsa-mir-9851, hsa-mir-9898

Level 2: binding at a promoter supported by high-throughput data (119):
- hsa-mir-3157
- hsa-mir-4485
- hsa-mir-627
- hsa-mir-6806
- hsa-mir-3657
- hsa-mir-548t
- hsa-mir-25
- hsa-mir-3614
- hsa-mir-1305
- hsa-mir-4706
- hsa-mir-7705
- hsa-mir-4498
- hsa-mir-623
- hsa-mir-591
- hsa-mir-4707
- hsa-mir-3162
- hsa-mir-6743
- hsa-mir-6857
- hsa-mir-6515
- hsa-mir-5585
- hsa-mir-1254-1
- hsa-mir-1285-1
- hsa-mir-4751
- hsa-mir-7974
- hsa-mir-499a
- hsa-mir-6782
- hsa-mir-548ac
- hsa-mir-939
- hsa-mir-4687
- hsa-mir-1226
- hsa-mir-6781
- hsa-mir-98
- hsa-mir-150
- hsa-mir-3909
- hsa-mir-4482
- hsa-mir-4804
- hsa-mir-1539
- hsa-mir-3607
- hsa-mir-378d-2
- hsa-mir-4786
- hsa-mir-6501
- hsa-mir-6728
- hsa-mir-5094
- hsa-mir-7-1
- hsa-mir-4779
- hsa-mir-2355
- hsa-mir-30e
- hsa-mir-6866
- hsa-mir-6882
- hsa-mir-616
- hsa-mir-762
- hsa-mir-3064
- hsa-mir-1287
- hsa-mir-7106
- hsa-mir-3178
- hsa-mir-6827
- hsa-mir-933
- hsa-mir-6769a
- hsa-let-7g
- hsa-mir-6779
- hsa-mir-5581
- hsa-mir-937
- hsa-mir-4489
- hsa-mir-4766
- hsa-mir-637
- hsa-mir-7111
- hsa-let-7i
- hsa-mir-1248
- hsa-mir-106b
- hsa-mir-4522
- hsa-mir-5009
- hsa-mir-6768
- hsa-mir-1268b
- hsa-mir-1304
- hsa-mir-6514
- hsa-mir-6754
- hsa-mir-3177
- hsa-mir-93
- hsa-mir-586
- hsa-mir-636
- hsa-mir-4765
- hsa-mir-6862-1
- hsa-mir-6890
- hsa-mir-130b
- hsa-mir-4444-1
- hsa-mir-6748
- hsa-let-7f-2
- hsa-mir-4741
- hsa-mir-3605
- hsa-mir-324
- hsa-mir-214
- hsa-mir-320a
- hsa-mir-4315-1
- hsa-mir-4685
- hsa-mir-6886
- hsa-mir-6835
- hsa-mir-5695
- hsa-mir-625
- hsa-mir-30c-1
- hsa-mir-630
- hsa-mir-1291
- hsa-mir-301b
- hsa-mir-4655
- hsa-mir-6079
- hsa-mir-6862-2
- hsa-mir-199a-2
- hsa-mir-6755
- hsa-mir-8072
- hsa-mir-6849
- hsa-mir-3654
- hsa-mir-561
- hsa-mir-3136
- hsa-mir-548al
- hsa-mir-4512
- hsa-mir-4452
- hsa-mir-6738
- hsa-mir-5047
- hsa-mir-6889
- hsa-mir-3655
